# ZNF337 (zinc finger protein 337)

Organism: Homo sapiens
Source: ChEA3 tissue library, lymphatic
Content: genes co-expressed with the factor in samples of this tissue

Co-expressed genes (300):
ZNF512, AC131097.4, RP11-508N22.9, PGAM2, RP11-192I24.1, IDSP1, ANTXRL, RP11-69A21.2, AC007228.8, LRRC77P, LIAT1, PRIM2, SPDYE18, KIZ, MS4A15, BCORP1, RP11-551L14.8, AC090958.5, RP3-370M22.8, RP11-204M4.2, ANOS2P, SSUH2, RIOX1, CCDC179, RP11-206L10.8,
SFTA3, TTC36, RP11-645C24.4, TG, FAM238A, AL450992.6, RP11-643G16.4, CCL27, AC092835.2, UBE2Q2P11, RP11-248C1.3, RP11-141C7.5, WEE2, WASHC2FP, ENPP7P1, ANKRD62P1, HMGB3P20, RP11-885B4.2, RPL7P42, TDH, CFAP99, MIPEPP3, ADAM6, ACSM5P1, RP11-451G4.2,
RP11-475I24.9, RP4-533D7.3, AC243587.1, HMGN2P5, ZNF550, RP11-15B24.3, OFD1P6Y, FIGNL2, PGBD4P3, ANTXRLP1, PAGE2B, TEX21P, RP3-465N24.5, CTD-2313N18.7, RP11-303G3.6, RP1-302G2.5, PPP2R2D, CDIPTOSP, TRIM26BP, TRDJ2, CHFR, RP11-15H20.8, CTD-2547E10.6, DEFB109B, FAM86FP,
BMS1P2, ENPP7P14, RNASE11, SPINK7, RP1-172N19.1, MED28P7, RP5-1065J22.4, CEP164P1, NKX2-1, RPSAP41, FGF11, MKRN3, RP11-392E22.5, RP11-346J10.2, RP1-283E3.4, RP11-128B16.5, LGALS17A, AC130709.1, AGAP13P, STPG4, RP13-726E6.2, FUT4, C20orf204, TMEM265, AC068279.3,
NEURL4, NFATC3, RP11-123K3.4, CASP8AP2, SUZ12P1, MAZ, AP002884.2, RP11-986G18.3, PARGP1, CTB-161M19.2, FAM86HP, RP11-301M17.1, AP000304.12, ZNF718, STARD5, MRPS31P4, OR7E126P, TRBV27, SVIL2P, ZNF839, TRAV8-3, NBPF5P, RP11-106M3.2, MYH7, AC006116.20,
BMP8A, RP11-403F21.4, RP11-392E22.9, MRPS31P5, SAPCD1, TRGV2, FAM236A, CYP4F35P, BMS1P7, LA16C-306E5.2, RPL29P23, RP11-613H2.1, RP11-73B2.6, RP11-466F5.6, AC005779.2, RP11-402G3.5, ZNF518A, HCG22, BMS1P3, BBOF1, RP11-343C2.9, RP11-100G15.10, KIF28P, VPS11, WASHC2EP,
H1-12P, ARMH4, CHMP4A, PFN1P4, ZNF154, TSSK1B, SPNS1, ALG1L2, HCG9P5, ERICH6, FAM238B, GS1-259H13.13, NBPF1, THTPA, ENPP7P2, KRTAP5-11, RP11-141C7.2, TRPC5OS, SUGT1P1, SMIM2, AGAP7P, RP4-614O4.11, NKAPP1, TSGA10IP, SLC71A3P,
RP11-294C11.3, HLA-J, ERVK3-1, RPL23AP53, HSFY2, RP11-274B21.12, RP11-111F5.5, CTD-2104P17.1, ANXA8L1, AC007875.2, LY6L, HAUS5, CT62, RFX4, DCP1A, PFN1P8, FADD, GLUD1P6, CD99P1, H2BC1, AC009120.3, IGHVII-44-2, TRGV1, RASA4DP, CXorf49,
CXorf49B, ENPP7P4, NOL12, GAPDHS, TRBV11-3, ADPRHL1, RP11-402P6.9, KLF17P2, RP11-89K11.1, PARG, LAT, TRIM17, CROCCP2, ANKRD18CP, ATG101, CA3, RP11-794P6.2, POM121L9P, CSPG4P11, SPDYE15, FAM90A2P, HMGN2P28, SHQ1, TRPM5, RP11-100G15.12,
ZNF596, OR52V1P, POLR1HASP, LMO7, OR5E1P, RP11-795F19.5, TRAJ53, BAHD1, OR2A4, UBE2Q2P1, FDPSP7, TRBV11-1, RP5-937E21.8, MCRIP2P1, SMURF2P1, ENPP7P7, RP11-252A24.2, TRAJ54, DNAJB13, RP3-511B24.5, RP11-343C2.7, SPTLC1P1, TUBA1B, ENPP7P3, UBE2Q2P2,
OVOL1, RP5-875O13.6, RP11-6B6.3, BMS1P4, GJB4, NR2E3, CSNK1G1, RP11-27I1.4, CSPG4P10, HEATR4, MRPL46, PPP1R2B, PTP4A1P6, ATE1OSP, RP11-81A22.5, CAPN3, OR7E47P, LINC00680, CATSPERZ, ZBTB45P1, CCDC33, CH17-478G19.2, LDC1P, TUBA3E, BLID,
DEFB109D, OR10G2, RP11-402P6.13, RP11-119F19.4, AC092573.2, HCG27, AGAP10P, RHOXF1P1, TPTE, IFT70B, AC096579.13, OR7E106P, FAM25A, PDXDC2P, ANKFN1, RP11-1221G12.2, CCDC183, RP11-402G3.3, GFOD3P, ZFTA, PARP4P3, RP11-505K9.4, CXorf51B, TRAV8-5, NLRP3P1
